Organism: Homo sapiens
Source: GenCC gene-disease validity submissions

Genes (1):
- SOX3 (SRY-box transcription factor 3): limited (x-linked, Ambry Genetics); strong (x-linked, Labcorp Genetics (formerly Invitae)) PMID:12428212 PMID:15800844; limited (x-linked, PanelApp Australia) PMID:12428212 PMID:15800844

Disease: panhypopituitarism, X-linked
Identifier: MONDO:0010712
